Organism: Homo sapiens
Source: miEAA, miRBase Seed family mature

microRNAs (2):
hsa-miR-3142, hsa-miR-1245b-5p

microRNA set: AGGCCUU
